Relations of Homo sapiens CSNK2A2 in curated interaction databases, through Pathway Commons

CSNK2A2 interacts with ABCA1 (BioGRID/HPRD) [PMID 15218032]; ABHD18 (BioGRID) [PMID 35271311]; ABR (BioGRID) [PMID 36736316]; ACACA (HPRD) [PMID 2900140]; ACP2 (BioGRID) [PMID 35271311]; ADH1A (BioGRID) [PMID 21988832]; ADNP (BioGRID) [PMID 36736316]; AHNAK2 (BioGRID) [PMID 33961781]; AIM2 (IntAct/BioGRID) [PMID 25665578]; AKAP17A (BioGRID) [PMID 33961781]; AKT1S1 (BioGRID) [PMID 35271311]; ANAPC1 (BioGRID) [PMID 35831314]; ANAPC11 (BioGRID) [PMID 35271311]; ANKRD36 (BioGRID) [PMID 36736316]; ANKRD36B (BioGRID) [PMID 36736316]; ANKRD36C (BioGRID) [PMID 36736316]; ANKRD54 (BioGRID) [PMID 35271311]; ANKS3 (BioGRID) [PMID 33961781]; ANXA1 (BioGRID) [PMID 35271311]; AP1M1 (BioGRID) [PMID 35271311]; AQP4 (HPRD) [PMID 11742978]; ARFIP2 (BioGRID) [PMID 35271311]; ARHGAP29 (BioGRID) [PMID 35831314]; ARHGAP39 (IntAct/BioGRID) [PMID 26496610]; ARHGEF6 (BioGRID) [PMID 35271311].
CSNK2A2 interacts with ARID4B (BioGRID) [PMID 35271311]; ARK2N (IntAct/BioGRID) [PMID 23455922, 26186194, 28514442, 32707033, 33961781, 35271311 and 1 more]; ARL6IP4 (IntAct/BioGRID) [PMID 26186194, 28514442]; ARRB2 (BioGRID/HPRD) [PMID 11877451]; ASCC1 (IntAct/BioGRID) [PMID 26496610]; ASH1L (BioGRID) [PMID 35271311]; ASH2L (IntAct/BioGRID) [PMID 27705803]; ASL (BioGRID) [PMID 21988832]; ASXL2 (BioGRID) [PMID 24981860]; ATAD3A (BioGRID) [PMID 35271311]; ATAD3B (IntAct/BioGRID) [PMID 32707033, 35271311]; ATF1 (HPRD) [PMID 9685505]; ATF2 (HPRD) [PMID 9685505]; ATG16L1 (BioGRID) [PMID 26083323, 30196744]; ATN1 (DIP) [PMID 25519132]; ATP5IF1 (BioGRID) [PMID 35271311]; ATRX (IntAct/BioGRID) [PMID 32707033, 35271311]; AUTS2 (IntAct/DIP/BioGRID) [PMID 23455922, 25519132, 26186194, 28514442, 33961781, 36736316]; AZGP1 (BioGRID) [PMID 35271311]; BAP1 (BioGRID) [PMID 35446349]; BCAS2 (IntAct/BioGRID) [PMID 23455922, 32707033]; BCL7B (IntAct/BioGRID) [PMID 26496610]; BCLAF1 (IntAct/BioGRID) [PMID 26186194, 32707033, 36736316]; BCOR (BioGRID) [PMID 24981860]; BCORL1 (BioGRID) [PMID 24981860].
CSNK2A2 interacts with BCR (IntAct/BioGRID) [PMID 23455922, 26186194, 28514442, 32707033, 33961781]; BHLHE23 (BioGRID) [PMID 33961781]; BHLHE40 (IntAct) [PMID 23555304]; BHLHE41 (BioGRID) [PMID 23555304]; BID (HPRD) [PMID 11583622]; BIRC3 (BioGRID) [PMID 30948266]; BMI1 (IntAct/BioGRID) [PMID 24981860, 34316702]; BNIP1 (BioGRID) [PMID 35271311]; BOP1 (BioGRID) [PMID 35271311]; BRD2 (IntAct/BioGRID) [PMID 23455922, 26496610, 30554943, 31753913, 32707033]; BRD3 (BioGRID) [PMID 30554943, 31753913]; BRD4 (BioGRID) [PMID 30554943, 31239290, 32416067]; BRDT (BioGRID) [PMID 30554943]; BRF1 (BioGRID) [PMID 11997511]; BRPF1 (BioGRID) [PMID 24981860]; BRPF3 (BioGRID) [PMID 24981860, 31753913]; BRWD3 (BioGRID) [PMID 31753913]; BTF3 (IntAct/BioGRID) [PMID 26496610]; BYSL (BioGRID) [PMID 35271311]; CABP1 (HPRD) [PMID 14685260]; CALCOCO2 (BioGRID) [PMID 33545068]; CALM1 (HPRD) [PMID 8639568]; CALM2 (HPRD) [PMID 8639568]; CALM3 (HPRD) [PMID 8639568]; CAMSAP2 (IntAct/BioGRID) [PMID 26496610].
CSNK2A2 interacts with CAP2 (BioGRID) [PMID 22863883]; CASP14 (BioGRID) [PMID 35271311]; CASQ2 (HPRD) [PMID 1985907]; CAV1 (HPRD) [PMID 8058322]; CBX2 (IntAct/BioGRID) [PMID 21282530]; CBX4 (IntAct/BioGRID) [PMID 21282530, 35271311]; CBX8 (BioGRID) [PMID 24981860]; CCDC106 (IntAct/BioGRID) [PMID 32707033]; CCDC138 (BioGRID) [PMID 35271311]; CCDC59 (IntAct/BioGRID) [PMID 23455922]; CCDC82 (BioGRID) [PMID 35271311]; CCHCR1 (IntAct/BioGRID) [PMID 26496610]; CCNB2 (BioGRID) [PMID 35271311]; CCNF (BioGRID) [PMID 36114006]; CCNL1 (IntAct/BioGRID) [PMID 23455922, 32707033, 33961781]; CCNL2 (IntAct/BioGRID) [PMID 23455922, 32707033]; CCT2 (BioGRID) [PMID 35271311]; CCT3 (BioGRID) [PMID 35271311]; CCT4 (BioGRID) [PMID 35271311]; CCT5 (BioGRID) [PMID 35271311]; CCT6A (BioGRID) [PMID 35271311]; CD6 (BioGRID) [PMID 33961781]; CDC25C (BioGRID) [PMID 27432908]; CDC27 (BioGRID) [PMID 35831314]; CDC37 (IntAct/BioGRID/HPRD) [PMID 12930845, 27705803, 35271311].
CSNK2A2 interacts with CDC5L (IntAct/BioGRID) [PMID 23455922, 26186194, 28514442, 32707033]; CDC7 (BioGRID) [PMID 35271311]; CDK11A (IntAct/BioGRID) [PMID 23455922, 23602568, 32707033, 35271311]; CDK11B (IntAct/BioGRID) [PMID 23455922, 26186194, 26496610, 28514442, 32707033, 33961781]; CDK16 (IntAct/BioGRID) [PMID 23602568, 28514442]; CDK2 (BioGRID) [PMID 35271311]; CEP170 (IntAct/BioGRID) [PMID 26638075, 35271311, 36736316]; CEP63 (BioGRID) [PMID 35271311]; CEPT1 (IntAct/BioGRID) [PMID 26496610]; CFAP97 (IntAct/BioGRID) [PMID 26496610, 36736316]; CFDP1 (BioGRID) [PMID 35831314]; CFTR (IntAct) [PMID 36012204]; CHD4 (IntAct/BioGRID) [PMID 32707033, 35271311, 36736316]; CHEK2 (IntAct/BioGRID) [PMID 23178491]; CLTB (HPRD) [PMID 3128543]; CLTC (BioGRID) [PMID 35271311]; CLUAP1 (BioGRID) [PMID 29615496]; CNOT1 (IntAct/BioGRID) [PMID 32707033]; COIL (IntAct/BioGRID) [PMID 23455922]; COL5A1 (IntAct/BioGRID) [PMID 26496610]; COPB2 (BioGRID) [PMID 35271311]; COPS2 (BioGRID) [PMID 35271311]; CPNE3 (BioGRID) [PMID 35271311]; CREBBP (BioGRID/HPRD) [PMID 9685505, 16051665, 35271311]; CREM (HPRD) [PMID 8404858].
CSNK2A2 interacts with CRYZ (IntAct/BioGRID) [PMID 26496610]; CSK (IntAct/BioGRID) [PMID 32707033]; CSN3 (HPRD) [PMID 11827172]; CSNK2A1 (IntAct/DIP/BioGRID/HPRD) [PMID 9407077, 15218032, 19011756, 23455922, 24981860, 25519132 and 11 more]; CSNK2B (BIND/IntAct/DIP/BioGRID/HPRD) [PMID 7768894, 9188720, 9571630, 10094392, 10561590, 10799509 and 20 more]; CT45A1 (BioGRID) [PMID 36736316]; CT45A3 (BioGRID) [PMID 36736316]; CT45A5 (BioGRID) [PMID 33961781]; CTBP1 (BioGRID) [PMID 35271311]; CTBP2 (BioGRID) [PMID 35271311]; CTDP1 (BioGRID/HPRD) [PMID 12591939]; CTNNB1 (HPRD) [PMID 10806215]; CTR9 (BioGRID) [PMID 36736316]; CUL3 (BioGRID) [PMID 35563538]; CUL4A (BioGRID) [PMID 30945288, 32235678]; CUL4B (BioGRID) [PMID 35271311]; DAXX (IntAct/BioGRID) [PMID 32707033, 35271311]; DCAF7 (IntAct/DIP/BioGRID) [PMID 23455922, 25519132, 27705803, 28514442, 32707033, 33961781 and 3 more]; DCPS (BioGRID) [PMID 21988832]; DCTN3 (BioGRID) [PMID 35271311]; DDB1 (BioGRID) [PMID 35271311]; DDX24 (IntAct/BioGRID) [PMID 32707033, 35271311]; DDX41 (IntAct/BioGRID) [PMID 28514442, 32707033, 33961781, 36736316]; DDX54 (IntAct/BioGRID) [PMID 26186194, 27705803, 32707033]; DEK (IntAct/BioGRID) [PMID 23455922, 32707033, 35271311, 36736316].
CSNK2A2 interacts with DELEC1 (BioGRID) [PMID 23555304]; DGKZ (BioGRID) [PMID 33961781]; DHCR24 (BioGRID) [PMID 35271311]; DNAAF10 (BioGRID) [PMID 35271311]; DNAAF2 (BioGRID) [PMID 35271311]; DOCK7 (BioGRID) [PMID 35271311]; DOT1L (BioGRID) [PMID 35850772]; DPF3 (BioGRID) [PMID 26582913]; DPP9 (IntAct/BioGRID) [PMID 26496610]; DPY30 (IntAct/BioGRID) [PMID 27705803]; DSC2 (IntAct/BioGRID) [PMID 26496610]; DVL2 (BioGRID/HPRD) [PMID 10806215, 36398662]; DYNC1LI2 (BioGRID) [PMID 35271311]; EEF1B2 (HPRD) [PMID 14729942]; EEF2 (BioGRID) [PMID 35271311]; EFCAB14 (IntAct/BioGRID) [PMID 23455922, 32707033, 35271311, 36736316]; EFTUD2 (BioGRID) [PMID 28515276]; EGLN3 (BioGRID) [PMID 26972000]; EHMT1 (BioGRID) [PMID 35271311]; EIF1AD (BioGRID) [PMID 35271311]; EIF2B2 (BioGRID) [PMID 21988832]; EIF2B4 (BioGRID) [PMID 35271311]; EIF2B5 (HPRD) [PMID 11500362]; EIF3A (IntAct/BioGRID) [PMID 32707033, 35271311, 35831314]; EIF3B (IntAct/BioGRID) [PMID 23455922, 36736316].
CSNK2A2 interacts with EIF3C (BioGRID) [PMID 35271311, 36736316]; EIF3CL (BioGRID) [PMID 36736316]; EIF3D (IntAct/BioGRID) [PMID 32707033, 36736316]; EIF3E (IntAct/BioGRID) [PMID 26496610, 36736316]; EIF3F (IntAct/BioGRID) [PMID 19615732, 32707033, 36736316]; EIF3G (BioGRID) [PMID 36736316]; EIF3H (IntAct/BioGRID) [PMID 19615732, 32707033, 35271311, 35831314, 36736316]; EIF3I (BioGRID) [PMID 36736316]; EIF3J (IntAct/BioGRID) [PMID 23455922, 26186194, 28514442, 32707033, 33961781, 35271311 and 1 more]; EIF3K (BioGRID) [PMID 36736316]; EIF3L (IntAct/BioGRID) [PMID 32707033, 35271311, 36736316]; EIF3M (IntAct/BioGRID) [PMID 32707033, 36736316]; EIF4EBP1 (HPRD) [PMID 9806882]; EIF4G2 (BioGRID) [PMID 35271311]; EIF5 (BioGRID) [PMID 35271311]; EIF6 (BioGRID) [PMID 36736316]; ELOA (BioGRID) [PMID 35271311]; EMSY (IntAct/BioGRID) [PMID 26496610]; EP300 (DIP/BioGRID) [PMID 25519132, 35271311]; EP400 (BioGRID) [PMID 35271311]; EPB41L2 (BioGRID) [PMID 35271311]; EPB41L3 (IntAct/BioGRID) [PMID 24366813]; EPN1 (BioGRID) [PMID 35271311]; ERCC5 (BioGRID) [PMID 33961781]; ERCC6 (BioGRID) [PMID 31722399].
CSNK2A2 interacts with ERH (BioGRID/HPRD) [PMID 9074495, 36736316]; ESR1 (IntAct/BioGRID) [PMID 31527615]; ESS2 (BioGRID) [PMID 35271311]; F2RL3 (BioGRID) [PMID 36736316]; FAM133A (BioGRID) [PMID 33961781]; FAM90A1 (IntAct) [PMID 35016035]; FBRS (IntAct/DIP/BioGRID) [PMID 23455922, 24981860, 25519132, 26186194, 27705803, 28514442 and 4 more]; FBRSL1 (IntAct/BioGRID) [PMID 23455922, 26186194, 28514442, 33961781]; FBXW7 (BioGRID) [PMID 33658012]; FGF1 (BioGRID/HPRD) [PMID 12145206]; FGF2 (BioGRID/HPRD) [PMID 7735329, 12145206]; FIP1L1 (BioGRID) [PMID 35271311]; FKBP3 (HPRD) [PMID 7689229]; FOS (HPRD) [PMID 9685505]; FOXK2 (BioGRID) [PMID 35271311]; FXR2 (IntAct/BioGRID) [PMID 28514442, 33961781]; G3BP1 (BioGRID) [PMID 35271311]; GALNT8 (IntAct/BioGRID) [PMID 27705803, 32707033]; GATA4 (BioGRID) [PMID 35182466]; GATAD2A (BioGRID) [PMID 35271311, 36736316]; GATAD2B (IntAct/BioGRID) [PMID 32707033, 35271311, 36736316]; GCFC2 (IntAct/BioGRID) [PMID 26186194, 28514442, 33961781]; GCN1 (BioGRID) [PMID 35271311]; GIT1 (BioGRID) [PMID 35271311]; GIT2 (BioGRID) [PMID 35271311].
CSNK2A2 interacts with GLG1 (IntAct/BioGRID) [PMID 32707033]; GLI3 (BioGRID) [PMID 35271311]; GNL1 (BioGRID) [PMID 35271311]; GPATCH2 (IntAct/BioGRID) [PMID 23455922, 26186194, 28514442, 32707033, 33961781, 35271311 and 1 more]; GPATCH2L (IntAct/BioGRID) [PMID 26186194, 28514442, 32707033, 33961781, 35271311, 36736316]; GPC4 (IntAct/BioGRID) [PMID 23455922]; GPR137 (BioGRID) [PMID 35271311]; GRAMD1A (IntAct/BioGRID) [PMID 32707033, 35271311]; GRAMD1B (BioGRID) [PMID 35271311, 36736316]; GRAMD1C (BioGRID) [PMID 35271311]; GRIN2A (BioGRID) [PMID 20869595]; GRIN2B (BioGRID) [PMID 20869595]; GTF2A1 (HPRD) [PMID 11278496]; GTF2A1L (HPRD) [PMID 12107178]; GTF3C1 (IntAct/BioGRID) [PMID 32707033]; GTF3C3 (IntAct/BioGRID) [PMID 32707033, 35271311]; GTF3C4 (IntAct/BioGRID) [PMID 32707033]; GTF3C5 (IntAct/BioGRID) [PMID 32707033, 35271311]; GTPBP4 (IntAct/BioGRID) [PMID 23455922, 32707033]; H1-2 (BioGRID) [PMID 21988832]; H2AB2 (BioGRID) [PMID 33961781]; H2AB3 (BioGRID) [PMID 33961781]; H2BC10 (BioGRID) [PMID 34079125]; H2BC4 (BioGRID) [PMID 34079125]; H2BC6 (BioGRID) [PMID 34079125].
CSNK2A2 interacts with H2BC7 (BioGRID) [PMID 34079125]; H2BC8 (BioGRID) [PMID 34079125]; H3-3A (BioGRID) [PMID 36089195]; H3-3B (BioGRID) [PMID 36089195]; H3C1 (BioGRID) [PMID 36089195]; H3C10 (BioGRID) [PMID 36089195]; H3C11 (BioGRID) [PMID 36089195]; H3C12 (BioGRID) [PMID 36089195]; H3C2 (BioGRID) [PMID 36089195]; H3C3 (BioGRID) [PMID 36089195]; H3C4 (BioGRID) [PMID 36089195]; H3C6 (BioGRID) [PMID 36089195]; H3C7 (BioGRID) [PMID 36089195]; H3C8 (BioGRID) [PMID 36089195]; HADHA (IntAct/BioGRID) [PMID 23455922, 32707033, 35271311]; HADHB (IntAct/BioGRID) [PMID 23455922, 32707033]; HAGHL (IntAct/BioGRID) [PMID 23455922, 26186194, 28514442, 33961781, 36736316]; HDAC1 (IntAct/BioGRID/HPRD) [PMID 11602581, 32707033, 36736316]; HDAC2 (IntAct/BioGRID/HPRD) [PMID 12082111, 32707033, 36736316]; HDAC3 (BioGRID) [PMID 29555935]; HDAC6 (BioGRID) [PMID 21486957]; HDGFL2 (IntAct/BioGRID) [PMID 23455922, 32707033, 33961781, 36736316]; HEXIM1 (IntAct/BioGRID) [PMID 26186194, 28514442, 29845934, 33961781]; HEXIM2 (IntAct/BioGRID) [PMID 28514442, 33961781]; HIRIP3 (IntAct/BioGRID) [PMID 23455922, 24981860, 26186194, 28514442, 32707033, 33961781 and 1 more].
CSNK2A2 interacts with HLX (IntAct/BioGRID) [PMID 28514442, 33961781]; HMGA1 (HPRD) [PMID 11034995]; HMGA2 (BioGRID/HPRD) [PMID 11034995, 33961781]; HMGB1 (BioGRID) [PMID 35831314]; HMMR (BioGRID) [PMID 35271311]; HNRNPC (HPRD) [PMID 12564933]; HNRNPF (BioGRID) [PMID 35271311]; HPS5 (IntAct/BioGRID) [PMID 26496610]; HSP90AA1 (BioGRID/HPRD) [PMID 7794926, 35271311]; HSP90AB1 (BioGRID) [PMID 35271311]; HSP90AB2P (BioGRID) [PMID 35271311]; HSP90B1 (BioGRID/HPRD) [PMID 11557039]; HSPA1A (BioGRID) [PMID 35271311]; HSPA1B (BioGRID) [PMID 35271311]; HSPA5 (BioGRID) [PMID 35271311]; HSPA7 (BioGRID) [PMID 35271311]; HSPA8 (BioGRID) [PMID 35271311]; HSPA9 (BioGRID) [PMID 35271311]; HSPB1 (BioGRID) [PMID 30279146]; HSPD1 (BioGRID) [PMID 35271311]; HSPH1 (HPRD) [PMID 12558502]; HUS1 (BioGRID) [PMID 20545769]; HUWE1 (IntAct/BioGRID) [PMID 26496610]; IFI16 (BioGRID) [PMID 25693804]; IFT25 (BioGRID) [PMID 35271311].
CSNK2A2 interacts with IFT88 (IntAct/BioGRID) [PMID 26496610]; IGLL5 (BioGRID) [PMID 35271311]; IL16 (HPRD) [PMID 12450396]; INIP (BioGRID) [PMID 35271311]; INTS9 (BioGRID) [PMID 35271311]; IPMK (BioGRID) [PMID 36736316]; IPO5 (BioGRID) [PMID 35271311]; IRS1 (BioGRID) [PMID 30240640]; IRS4 (BioGRID) [PMID 35271311]; JADE2 (BioGRID) [PMID 24981860]; JADE3 (BioGRID) [PMID 24981860]; JPH4 (IntAct/BioGRID) [PMID 28514442, 33961781]; JUN (IntAct) [PMID 25609649]; KAT6A (BioGRID) [PMID 24981860]; KDM1A (BioGRID) [PMID 25999347]; KDM2B (BioGRID) [PMID 24981860]; KIF14 (BioGRID) [PMID 31586073]; KIF1B (IntAct/BioGRID) [PMID 26496610]; KIF1C (HPRD) [PMID 10559254]; KIF23 (BioGRID) [PMID 31586073]; KIF2C (BioGRID) [PMID 35271311]; KIF5C (IntAct) [PMID 19011756]; KLF1 (BioGRID/HPRD) [PMID 9722526]; KLHL6 (BioGRID) [PMID 36736316]; KMT2A (IntAct/BioGRID) [PMID 23455922, 26186194, 27705803, 28514442, 32707033, 33961781].
CSNK2A2 interacts with KPNB1 (BioGRID) [PMID 35271311]; LAMC3 (BioGRID) [PMID 21988832]; LARP7 (BioGRID) [PMID 26725010, 29845934]; LAS1L (IntAct/BioGRID) [PMID 32707033]; LATS1 (BioGRID) [PMID 35941108]; LGALS3 (HPRD) [PMID 10961987]; LGALS3BP (BioGRID) [PMID 35271311]; LMNA (BioGRID) [PMID 35271311]; LPIN3 (IntAct/BioGRID) [PMID 28514442, 33961781]; LRRK2 (IntAct) [PMID 31046837]; LTF (BioGRID) [PMID 35271311]; LTV1 (BioGRID) [PMID 35271311]; LUC7L (IntAct/BioGRID) [PMID 26186194, 28514442, 33961781]; LUC7L2 (IntAct/BioGRID) [PMID 26186194, 28514442, 33961781, 35271311]; LYAR (IntAct/BioGRID) [PMID 32707033]; LYST (IntAct/BioGRID) [PMID 32707033, 36736316]; MAF1 (BioGRID) [PMID 21383183, 35271311]; MAK16 (IntAct/BioGRID) [PMID 26496610]; MAP1LC3A (IntAct) [PMID 20562859]; MAP1LC3B (BioGRID) [PMID 33545068]; MAP3K20 (BioGRID) [PMID 35271311]; MAPK1 (BioGRID) [PMID 35271311]; MAPK14 (HPRD) [PMID 10747897]; MAPK3 (BioGRID) [PMID 35271311]; MAPK8 (IntAct/BioGRID) [PMID 26496610].
CSNK2A2 interacts with MAST1 (IntAct/BioGRID) [PMID 32707033]; MBD3 (IntAct/BioGRID) [PMID 32707033, 35271311, 36736316]; MCM10 (BioGRID) [PMID 35271311]; MDM2 (BioGRID) [PMID 10561590]; MECOM (BioGRID) [PMID 23858473]; MED20 (IntAct/BioGRID) [PMID 25281560]; MED21 (IntAct/BioGRID) [PMID 26496610]; MED23 (IntAct/BioGRID) [PMID 25281560]; MED4 (IntAct/BioGRID) [PMID 25281560]; MED6 (IntAct/BioGRID) [PMID 26496610]; MEN1 (IntAct/BioGRID) [PMID 23508102, 27705803]; MEPCE (BioGRID) [PMID 17643375, 29845934]; MGA (BioGRID) [PMID 35271311]; MGMT (BioGRID) [PMID 10667577]; MICAL3 (IntAct) [PMID 27528609]; MINK1 (BioGRID) [PMID 32640226]; MKI67 (BioGRID) [PMID 35271311]; MLX (IntAct/BioGRID) [PMID 28514442, 33961781]; MMP1 (BioGRID) [PMID 36736316]; MRPS23 (BioGRID) [PMID 35271311]; MRPS28 (BioGRID) [PMID 35271311]; MS4A1 (HPRD) [PMID 7678037]; MTA1 (IntAct/BioGRID) [PMID 32707033, 35271311]; MTA2 (BioGRID) [PMID 35271311, 36736316]; MTMR1 (BioGRID) [PMID 35271311].
CSNK2A2 interacts with MTPN (BioGRID) [PMID 36736316]; MYC (BioGRID/HPRD) [PMID 2663470, 36424410]; MYCN (HPRD) [PMID 1425701]; MYF5 (HPRD) [PMID 9461343]; NACA (BioGRID) [PMID 35271311]; NAP1L1 (BioGRID) [PMID 35271311]; NAP1L4 (HPRD) [PMID 10764593]; NAT10 (IntAct/BioGRID) [PMID 32707033]; NCBP3 (IntAct) [PMID 26382858]; NCF1 (HPRD) [PMID 11535139]; NCKIPSD (IntAct/BioGRID) [PMID 26496610]; NCL (BioGRID/HPRD) [PMID 8663258, 35271311]; NDE1 (IntAct/BioGRID) [PMID 26496610]; NEIL1 (BioGRID) [PMID 33961781]; NIFK (IntAct/BioGRID) [PMID 23455922, 27705803, 32707033]; NKAP (IntAct/BioGRID) [PMID 23455922, 26186194, 28514442, 32707033, 33961781, 36736316]; NKAPD1 (IntAct/BioGRID) [PMID 23455922, 26186194, 28514442, 32707033, 33961781, 36736316]; NKAPL (BioGRID) [PMID 33961781]; NKTR (IntAct/BioGRID) [PMID 26186194, 32707033, 36736316]; NMT2 (BioGRID) [PMID 35271311]; NOL9 (IntAct/BioGRID) [PMID 32707033]; NOLC1 (IntAct/BioGRID) [PMID 23455922, 29999490, 32707033, 36736316]; NOP2 (BioGRID) [PMID 26344197]; NOP53 (IntAct/BioGRID) [PMID 27705803]; NOP9 (BioGRID) [PMID 35271311].
CSNK2A2 interacts with NPM1 (BioGRID) [PMID 35271311]; NR1D2 (IntAct/BioGRID) [PMID 23555304]; NR2C2 (BioGRID) [PMID 30463901]; NR3C1 (BioGRID) [PMID 31182584]; NRP1 (IntAct/BioGRID) [PMID 23455922, 28514442, 32707033, 33961781, 34709727]; NT5DC2 (BioGRID) [PMID 35271311]; NTRK1 (BioGRID) [PMID 25921289]; NUCKS1 (BioGRID) [PMID 35271311, 36736316]; NUP133 (BioGRID) [PMID 36736316]; NUPR1 (BioGRID) [PMID 32780723]; NXF1 (BioGRID) [PMID 29395067]; OPTN (BioGRID) [PMID 36736316]; OSBPL8 (IntAct/BioGRID) [PMID 32707033, 35271311, 36736316]; OVOL2 (BioGRID) [PMID 33961781]; P4HB (BioGRID) [PMID 21988832]; PAF1 (IntAct/BioGRID) [PMID 22939629, 32707033]; PAK1 (HPRD) [PMID 10938077]; PALM3 (BioGRID) [PMID 35271311]; PARN (BioGRID) [PMID 36736316]; PARP1 (BioGRID) [PMID 35271311]; PATL1 (BioGRID) [PMID 35271311]; PAX9 (IntAct/BioGRID) [PMID 35140242]; PBK (IntAct) [PMID 23455922]; PCBP1 (BioGRID) [PMID 35271311]; PCDH18 (BioGRID) [PMID 36736316].
CSNK2A2 interacts with PCGF1 (BioGRID) [PMID 24981860]; PCGF2 (BioGRID) [PMID 24981860]; PCGF3 (IntAct/DIP/BioGRID) [PMID 22325352, 23455922, 24981860, 25519132, 26186194, 27705803 and 5 more]; PCGF5 (IntAct/DIP/BioGRID) [PMID 22325352, 23455922, 24981860, 25519132, 26186194, 27705803 and 5 more]; PCGF6 (IntAct/DIP/BioGRID) [PMID 24981860, 25519132, 28514442, 33961781, 35271311]; PDS5A (BioGRID) [PMID 35271311]; PDZK1 (BioGRID) [PMID 28514442, 33961781]; PDZK1P1 (IntAct) [PMID 28514442]; PELP1 (IntAct/BioGRID) [PMID 32707033]; PER2 (IntAct) [PMID 26562092]; PES1 (IntAct/BioGRID) [PMID 32707033, 35271311]; PHC1 (BioGRID) [PMID 24981860]; PHC3 (BioGRID) [PMID 24981860]; PHF14 (BioGRID) [PMID 35831314]; PHRF1 (IntAct/BioGRID) [PMID 26186194, 28514442, 32460013, 33961781]; PICK1 (IntAct/BioGRID) [PMID 32296183]; PIGR (BioGRID) [PMID 35271311]; PIK3C3 (BioGRID) [PMID 35271311]; PIN1 (BioGRID/HPRD) [PMID 11940573]; PIN4 (BioGRID/HPRD) [PMID 12860119, 35271311]; PIP (BioGRID) [PMID 35271311]; PIP4K2A (IntAct/BioGRID) [PMID 23455922, 32707033, 36736316]; PIP4K2B (IntAct/BioGRID) [PMID 23455922, 36736316]; PIP4K2C (IntAct/BioGRID) [PMID 23455922, 32707033, 36736316]; PITPNM1 (IntAct/BioGRID) [PMID 26496610].
CSNK2A2 interacts with PIWIL2 (BioGRID) [PMID 29555935]; PLA2G4A (BioGRID) [PMID 35831314]; PLCD3 (BioGRID) [PMID 33961781]; PLEKHA4 (BioGRID) [PMID 31091453]; PLRG1 (IntAct/BioGRID) [PMID 23455922]; PNN (IntAct/BioGRID) [PMID 23455922]; POLR1A (IntAct/BioGRID) [PMID 32707033]; POLR1C (IntAct/BioGRID) [PMID 32707033, 35271311]; POLR1E (BioGRID) [PMID 35271311]; POLR1G (IntAct/BioGRID) [PMID 32707033]; POLR2E (IntAct/BioGRID) [PMID 28514442, 32707033, 33961781, 35271311]; POLR2F (BioGRID) [PMID 35271311]; POLR2H (BioGRID) [PMID 35271311]; POLR2K (BioGRID) [PMID 35271311]; POLR3A (BioGRID) [PMID 35271311]; POLR3B (BioGRID) [PMID 35271311]; POLR3C (BioGRID) [PMID 35271311]; POLR3D (BioGRID) [PMID 35271311]; POLR3E (BioGRID) [PMID 35271311]; POLR3K (BioGRID) [PMID 35271311]; POP1 (BioGRID) [PMID 24778252]; PPAN (IntAct/BioGRID) [PMID 32707033]; PPIB (BioGRID) [PMID 35271311]; PPIE (BioGRID) [PMID 35271311]; PPIL4 (BioGRID) [PMID 35271311].
CSNK2A2 interacts with PPM1G (BioGRID) [PMID 35271311]; PPP1R15A (IntAct) [PMID 29109149]; PPP1R1B (HPRD) [PMID 2557337]; PPP1R2 (HPRD) [PMID 8288648]; PPP1R8 (HPRD) [PMID 9407077]; PPP2R5A (BioGRID) [PMID 35271311]; PPP3CB (BioGRID) [PMID 35271311]; PRDM16 (BioGRID) [PMID 30462309]; PRKCA (BioGRID) [PMID 33961781]; PRKDC (IntAct) [PMID 20711232]; PRKN (BioGRID) [PMID 35256949]; PRMT1 (IntAct/BioGRID) [PMID 23455922, 34728620, 35271311]; PRNP (BIND/HPRD) [PMID 11062072]; PRPF19 (IntAct/BioGRID) [PMID 23455922]; PRPF4 (IntAct/BioGRID) [PMID 32707033]; PRPF40A (IntAct/BioGRID) [PMID 26186194, 28514442, 33961781]; PRPS1 (BioGRID) [PMID 35271311]; PRR14L (IntAct/BioGRID) [PMID 26496610]; PRRC2C (IntAct/BioGRID) [PMID 23455922, 32707033, 35271311]; PSMD7 (BioGRID) [PMID 35271311]; PSMG1 (BioGRID) [PMID 35271311]; PTCH1 (BioGRID) [PMID 26885983]; PTEN (BioGRID/HPRD) [PMID 12297295, 31685992]; PTK2 (BioGRID) [PMID 35271311]; PTPN1 (HPRD) [PMID 8491187].
CSNK2A2 interacts with PTPN21 (BioGRID) [PMID 27432908, 28675297]; PTPN4 (BioGRID) [PMID 27432908]; PTPRC (HPRD) [PMID 10066810]; PYCR2 (BioGRID) [PMID 35271311]; PYHIN1 (BioGRID) [PMID 28077445]; RABEP1 (IntAct/BioGRID) [PMID 26496610]; RAC1 (BioGRID) [PMID 35271311]; RACK1 (BioGRID) [PMID 35271311]; RAD1 (BioGRID) [PMID 20545769]; RAD18 (BioGRID) [PMID 31076518]; RAD23B (BioGRID) [PMID 35271311]; RAD9A (BioGRID) [PMID 20545769]; RAF1 (BioGRID) [PMID 36244648]; RARA (BioGRID) [PMID 35271311]; RB1 (BioGRID) [PMID 35271311]; RBBP4 (BioGRID) [PMID 35271311, 36736316]; RBBP5 (IntAct/BioGRID) [PMID 27705803]; RBBP7 (BioGRID) [PMID 35271311, 36736316]; RBL1 (BioGRID) [PMID 35271311]; RBL2 (BioGRID) [PMID 35271311]; RBM10 (IntAct/BioGRID) [PMID 26496610]; RBM12 (BioGRID) [PMID 35271311]; RBM14 (DIP) [PMID 25519132]; RBM39 (BioGRID) [PMID 35271311]; RBM5 (BioGRID) [PMID 35271311].
CSNK2A2 interacts with RCC2 (BioGRID) [PMID 36736316]; RCOR1 (BioGRID) [PMID 35271311]; RECQL4 (BioGRID) [PMID 29229926]; RELA (BioGRID) [PMID 10938077]; REPS2 (IntAct/BioGRID) [PMID 26496610]; RERE (DIP) [PMID 25519132]; RGS19 (HPRD) [PMID 10760275]; RING1 (IntAct/DIP/BioGRID) [PMID 23455922, 24981860, 25519132, 26186194, 27705803, 28514442 and 5 more]; RIOK2 (BioGRID) [PMID 35271311]; RMC1 (BioGRID) [PMID 35271311]; RNF111 (IntAct/BioGRID) [PMID 23455922, 26186194, 28514442, 33961781, 36736316]; RNF113A (IntAct/BioGRID) [PMID 28514442, 33961781, 36736316]; RNF2 (IntAct/DIP/BioGRID) [PMID 22325352, 23455922, 25519132, 26186194, 27705803, 28514442 and 4 more]; RNGTT (BioGRID) [PMID 27432908]; RNPS1 (IntAct/BioGRID) [PMID 17353931, 33961781]; RP9 (BioGRID) [PMID 33961781]; RPA1 (BioGRID) [PMID 24332808]; RPA2 (BioGRID) [PMID 24332808, 35271311]; RPA3 (BioGRID) [PMID 24332808]; RPAP1 (BioGRID) [PMID 35271311]; RPL12 (BioGRID) [PMID 35271311]; RPL21 (BioGRID) [PMID 35271311]; RPL22 (BioGRID) [PMID 35271311]; RPL23 (BioGRID) [PMID 35271311]; RPL27 (BioGRID) [PMID 35271311].
CSNK2A2 interacts with RPL27A (BioGRID) [PMID 35271311]; RPL34 (BioGRID) [PMID 35271311]; RPL3L (IntAct/BioGRID) [PMID 32707033]; RPL7L1 (BioGRID) [PMID 35271311]; RPL8 (BioGRID) [PMID 35271311]; RPLP1 (BioGRID) [PMID 35271311]; RPS10 (BioGRID) [PMID 35271311]; RPS12 (BioGRID) [PMID 35271311]; RPS16 (BioGRID) [PMID 35271311]; RPS18 (BioGRID) [PMID 35271311]; RPS19 (BioGRID) [PMID 35271311]; RPS20 (BioGRID) [PMID 35271311]; RPS25 (BioGRID) [PMID 35271311]; RPS28 (BioGRID) [PMID 35271311]; RPS3 (BioGRID) [PMID 35271311]; RPS3A (BioGRID) [PMID 35271311]; RPS4X (BioGRID) [PMID 35271311]; RPS5 (BioGRID) [PMID 35271311]; RPS6 (BioGRID) [PMID 35271311]; RPS6KA2 (BioGRID) [PMID 31678930]; RPS6KA3 (BioGRID) [PMID 31678930]; RPS8 (BioGRID) [PMID 35271311]; RPS9 (BioGRID) [PMID 33961781]; RPSA (BioGRID) [PMID 35271311]; RRP15 (BioGRID) [PMID 35831314].
CSNK2A2 interacts with RRP1B (IntAct/BioGRID) [PMID 23455922, 32707033]; RSRC1 (IntAct/BioGRID) [PMID 26186194, 28514442]; RTF1 (IntAct/BioGRID) [PMID 32707033, 36736316]; RUVBL1 (BioGRID) [PMID 35271311]; RUVBL2 (BioGRID) [PMID 35271311]; RYBP (IntAct/DIP/BioGRID) [PMID 22325352, 23455922, 24981860, 25519132, 26186194, 27705803 and 6 more]; S100A7 (BioGRID) [PMID 35271311]; SAP18 (IntAct/BioGRID) [PMID 23455922]; SAP30 (BioGRID) [PMID 35271311]; SAP30BP (IntAct/BioGRID) [PMID 23455922, 32707033, 36736316]; SART3 (BioGRID) [PMID 35271311]; SAT1 (HPRD) [PMID 8954982]; SBF1 (BioGRID) [PMID 35271311]; SCARB2 (BioGRID) [PMID 35271311]; SDAD1 (IntAct/BioGRID) [PMID 23455922]; SDC2 (IntAct/BioGRID) [PMID 23455922]; SENP3 (IntAct/BioGRID) [PMID 32707033, 33961781]; SERBP1 (BioGRID) [PMID 35271311]; SF1 (IntAct/BioGRID) [PMID 26496610]; SF3A1 (BioGRID) [PMID 36736316]; SF3B2 (BioGRID) [PMID 35271311]; SF3B4 (BioGRID) [PMID 35271311]; SFMBT1 (IntAct/BioGRID) [PMID 32707033]; SGO2 (BioGRID) [PMID 35271311]; SGPL1 (IntAct/BioGRID) [PMID 32707033].
CSNK2A2 interacts with SH3GL3 (BioGRID) [PMID 35271311]; SIMC1 (BioGRID) [PMID 35271311]; SIN3A (IntAct/BioGRID) [PMID 26344197, 32707033, 35271311]; SIRT1 (IntAct/BioGRID) [PMID 19680552]; SIRT6 (BioGRID) [PMID 34244565]; SIRT7 (BioGRID) [PMID 22586326]; SKIC8 (IntAct/BioGRID) [PMID 32707033]; SKP1 (BioGRID) [PMID 35271311, 35831314]; SLBP (BioGRID) [PMID 27773672]; SLC18A2 (HPRD) [PMID 9045708]; SMARCA4 (IntAct/BioGRID) [PMID 32707033]; SMG7 (BioGRID) [PMID 35271311]; SMURF1 (BIND/BioGRID/HPRD) [PMID 15761153, 20804422]; SNAP29 (BioGRID) [PMID 35271311]; SNAPC4 (BioGRID) [PMID 35271311]; SNCA (HPRD) [PMID 10617630]; SNRNP70 (BioGRID) [PMID 29802200]; SNX6 (IntAct/BioGRID) [PMID 21988832]; SOX2 (IntAct/BioGRID) [PMID 23667531]; SP110 (IntAct/BioGRID) [PMID 24981860, 31753913]; SP7 (IntAct/BioGRID) [PMID 35140242]; SPART (BioGRID) [PMID 35271311]; SPIB (HPRD) [PMID 10618498]; SPP1 (HPRD) [PMID 8663267]; SQSTM1 (IntAct/BioGRID) [PMID 23455922].
CSNK2A2 interacts with SREK1IP1 (IntAct/BioGRID) [PMID 28514442, 33961781]; SRF (IntAct) [PMID 35016035]; SRRM1 (IntAct/BioGRID) [PMID 23455922, 36736316]; SRRM2 (IntAct/BioGRID) [PMID 32707033]; SSBP1 (BioGRID) [PMID 35271311]; SSRP1 (BioGRID) [PMID 12393879, 35271311, 35831314]; STIP1 (BioGRID) [PMID 35271311]; STON1 (HPRD) [PMID 12107178]; STRAP (BioGRID) [PMID 35271311]; STRIP1 (BioGRID) [PMID 35271311]; STRN4 (BioGRID) [PMID 35271311]; STT3A (BioGRID) [PMID 35271311]; STX1A (HPRD) [PMID 10844023]; SUDS3 (BioGRID) [PMID 35271311]; SUPT16H (BioGRID) [PMID 12393879, 35831314]; SUPT5H (BioGRID) [PMID 26344197, 35271311]; SURF6 (IntAct/BioGRID) [PMID 27705803]; SUZ12 (BioGRID) [PMID 27634302]; SYNM (IntAct/BioGRID) [PMID 26496610]; TAF1A (IntAct/BioGRID) [PMID 32707033]; TAF1B (IntAct/BioGRID) [PMID 32707033]; TAF1C (IntAct/BioGRID) [PMID 32707033]; TAF1D (IntAct/BioGRID) [PMID 19615732]; TAGLN (IntAct) [PMID 32774160]; TANK (BioGRID) [PMID 35271311].
CSNK2A2 interacts with TAX1BP1 (BioGRID) [PMID 33545068]; TBK1 (BioGRID) [PMID 37506885]; TBKBP1 (BioGRID) [PMID 35271311]; TBP (IntAct/BioGRID) [PMID 32707033]; TCF20 (BioGRID) [PMID 35271311]; TCF7L2 (IntAct/BioGRID/HPRD) [PMID 11711551, 30833792]; TCOF1 (IntAct/BioGRID/HPRD) [PMID 10982400, 23455922, 29999490, 32707033]; TERF1 (BioGRID) [PMID 20811636]; TERF2 (BioGRID) [PMID 20811636]; TEX10 (IntAct/BioGRID) [PMID 32707033]; TFPT (BioGRID) [PMID 33961781]; TGFBR1 (BIND/HPRD) [PMID 15761153]; TGM2 (BioGRID) [PMID 21988832]; THRAP3 (IntAct/BioGRID) [PMID 23455922, 32707033, 36736316]; TIPARP (BioGRID) [PMID 35439318]; TLE3 (DIP) [PMID 25519132]; TLX1 (IntAct/BioGRID) [PMID 35140242]; TLX2 (IntAct/BioGRID) [PMID 35140242]; TLX3 (IntAct/BioGRID) [PMID 35140242]; TMEM126A (IntAct/BioGRID) [PMID 26496610]; TOP1 (BioGRID) [PMID 2998765]; TOP2A (BioGRID) [PMID 22939629]; TP53 (IntAct/BioGRID) [PMID 12393879, 22653443, 34591612, 34591642, 35271311]; TP63 (BioGRID) [PMID 12393879]; TRAF2 (BioGRID) [PMID 35271311].
CSNK2A2 interacts with TRAF3 (BioGRID) [PMID 34745083]; TRIM28 (BioGRID) [PMID 35271311]; TRIM41 (IntAct/BioGRID) [PMID 25416956, 31515488, 32296183]; TRIM67 (BioGRID) [PMID 36215168]; TRIP4 (BioGRID) [PMID 35271311]; TRMT1L (BioGRID) [PMID 35271311]; TRRAP (BioGRID) [PMID 35271311]; TSPYL1 (IntAct/BioGRID) [PMID 32707033]; TSPYL2 (IntAct/BioGRID) [PMID 26186194, 28514442, 32707033, 33961781]; TSR1 (IntAct/BioGRID) [PMID 32707033, 35271311]; TTC3 (IntAct/BioGRID) [PMID 26496610]; TTLL12 (BioGRID) [PMID 21988832]; TTLL7 (IntAct/BioGRID) [PMID 28514442, 33961781]; TUBB (BioGRID) [PMID 35271311]; TULP3 (BioGRID) [PMID 33187986]; TUT4 (BioGRID) [PMID 35271311]; UBC (BioGRID) [PMID 16196087]; UBE2E3 (IntAct/BioGRID) [PMID 28514442, 33961781]; UBE2O (BioGRID) [PMID 34921745, 36273042]; UBE2R2 (HPRD) [PMID 12037680]; VIRMA (BioGRID) [PMID 29507755]; VPS72 (BioGRID) [PMID 35271311]; VPS9D1 (BioGRID) [PMID 35271311]; VSX1 (IntAct/BioGRID) [PMID 26186194, 28514442, 33961781]; VSX2 (IntAct/BioGRID) [PMID 26186194, 28514442, 33961781].
CSNK2A2 interacts with VWA8 (BioGRID) [PMID 35271311]; WAS (HPRD) [PMID 12769847]; WDR12 (BioGRID) [PMID 35271311]; WDR18 (BioGRID) [PMID 35271311]; WDR46 (IntAct/BioGRID) [PMID 26496610]; WDR48 (IntAct/BioGRID) [PMID 19615732]; WDR5 (IntAct/DIP/BioGRID) [PMID 23455922, 25519132, 27705803, 35271311]; WDR77 (BioGRID) [PMID 35271311]; WDR82 (BioGRID) [PMID 36736316]; WEE1 (BioGRID) [PMID 20372791]; WWOX (BioGRID) [PMID 24550385]; XPC (IntAct/BioGRID) [PMID 26186194, 28514442]; XPO1 (BioGRID) [PMID 26673895]; XRCC1 (HPRD) [PMID 15367657]; YAF2 (IntAct/DIP/BioGRID) [PMID 22325352, 23455922, 24981860, 25519132, 26186194, 27705803 and 5 more]; YARS2 (BioGRID) [PMID 35271311]; YBX3 (BioGRID) [PMID 35271311]; YWHAB (BioGRID) [PMID 35271311]; YWHAE (BioGRID) [PMID 35271311]; YWHAG (BioGRID) [PMID 35271311]; YWHAH (BioGRID) [PMID 35271311]; YWHAZ (BioGRID) [PMID 35271311]; ZBTB10 (BioGRID) [PMID 35271311]; ZC3H18 (IntAct/BioGRID) [PMID 23455922, 29298432, 32707033]; ZC3H4 (IntAct/BioGRID) [PMID 32707033, 36736316].
CSNK2A2 interacts with ZCCHC17 (IntAct/BioGRID) [PMID 28514442, 33961781]; ZEB2 (BioGRID) [PMID 35271311]; ZFC3H1 (IntAct/BioGRID) [PMID 32707033]; ZMPSTE24 (BioGRID) [PMID 35271311]; ZMYND8 (IntAct/BioGRID) [PMID 26186194, 26496610, 28514442, 31753913, 32707033, 33961781 and 1 more]; ZNF106 (IntAct/BioGRID) [PMID 26186194, 28514442, 33961781]; ZNF219 (BioGRID) [PMID 21988832]; ZNF281 (BioGRID) [PMID 35271311]; ZNF592 (IntAct/BioGRID) [PMID 26186194, 28514442, 32707033, 33961781]; ZNF608 (DIP) [PMID 25519132]; ZNF609 (DIP) [PMID 25519132]; ZNF670 (IntAct/BioGRID) [PMID 21988832, 32296183]; ZNF687 (IntAct/BioGRID) [PMID 23455922, 26186194, 28514442, 32707033, 33961781, 35271311 and 1 more]; ZNHIT3 (BioGRID) [PMID 21988832]; ZRANB1 (BioGRID) [PMID 35944360]; ZSCAN5A (IntAct/BioGRID) [PMID 28514442, 33961781]; ZXDA (BioGRID) [PMID 35813202].
CSNK2A2 is in a complex with CSNK2A1 (IntAct/CORUM) [PMID 7768894, 11239457, 11574463, 12396231, 12591939, 14681455]; CSNK2B (IntAct/CORUM) [PMID 7768894, 11239457, 11574463, 12396231, 12591939, 14681455]; HMGB1 (CORUM) [PMID 12591939]; SSRP1 (CORUM) [PMID 11239457]; SUPT16H (CORUM) [PMID 11239457].